K63-linked deubiquitinase activity
Nakaseomyces glabratus CBS 138, Gene Ontology annotations

Hydrolysis of a ubiquitin unit from a ubiquitinated protein linked via the Lys63 residue of ubiquitin.

Identifier: GO:0061578
Synonyms: K63-specific deubiquitinase activity; Lys63-specific deubiquitinase activity
Parent terms: is a deubiquitinase activity
Aspect: molecular function
Evidence codes: IEA electronic annotation

Genes annotated directly (1):
- CAGL0K10252g: enables, IEA
